OTX2 (orthodenticle homeobox 2)
Homo sapiens, ChEA3 tissue library, lymphatic

Content: genes co-expressed with the factor in samples of this tissue

Co-expressed genes (300):
OR5AN1, OR5H2, OR52E2, OR4C46, OR5B17, KRTAP15-1, CYP2A13, OR3A4P, KRTAP10-6, OR51A4, MBD3L3, GPR50, OR2F2, OR4F17, SATL1, OR4A16, OR2F1, OR5T2, OR2A2, ELSPBP1, OR4S1, GPRC6A, OR1N2, GAGE2E, OR2G2,
UMOD, NXF2B, XAGE1B, OR4K15, NPSR1, NXF5, OR6K6, GABRR1, CT47A12, OR2T6, SUN5, KRTAP20-1, OR5L1, TAF1L, OR51T1, OR2M4, LGALS13, SAGE1, KRT39, OR2M7, GABRB1, LCN9, SSX8P, HNRNPCL3, OR5T1,
OR4C16, DSG4, OR51L1, OR5P2, TBX22, DYTN, OR52K1, LYZL2, OR6Q1, TGM7, OR10H3, PASD1, OR1S1, SPANXN5, BPIFC, OR51A7, KRTAP9-2, CSHL1, OR6V1, MC3R, SLC6A18, CT45A7, HYDIN, OR5AR1, OR4S2,
OR5H1, OR2A12, SCN10A, OR4F8P, OR4X2, OR4F15, TBC1D21, FRG2EP, OR5M10, OR52D1, DRD2, OR2T7, ABCC12, FSHR, OR51F2, OR4K17, OR51D1, NTMT2, MUC12, HTR3D, BPIFB6, OR5M1, OR10A7, GOLGA6D, OR4C9P,
RPTN, MROH2B, KIR3DP1, TAS1R2, CFAP65, NLRP13, ITIH6, OR51G1, OR7C2, SLC22A24, OR2G3, PRAMEF25, OR1I1, SLC6A19, OR52K2, SSX3, OR51I2, OR1S2, OR9I1, VWA3A, CLCN1, DEFB119, SPATA31F2P, ZP4, NBPF6,
SORCS3, OR5K4, SPATA19, OR10G7, ZAN, OR10H2, OR52M1, NXPE2, SPPL2C, SSX4, SSX4B, OR2A14, OR1A1, OR10H4, KRTAP6-3, OR2AG1, OR8H2, MUC17, OR1J4, KRT33A, OR1J2, OR56A4, OR10G8, OR4D5, OR2M3,
OR5T3, KRT76, DEFB103A, ADGRG4, GOLGA6B, OR5A2, SSX19P, OR4C3, ATP4A, PRAMEF12, DEFB103B, C1orf94, SPACA5, MUC2, DEFB128, OR5B3, SPATA31D3, WFDC10A, NELL1, PRR21, OR10Z1, OR5AS1, NXPE4, TAS2R41, SMYD1,
CIB4, GPR149, MYH6, OR8U1, KCNK18, OR9Q2, OR10J3, LRRC74A, REG4, CSH2, SYT6, MTND2P20, AMY2A, BPIFB3, SSX2, OR2M2, OR51S1, DSPP, KRT3, GCM2, DEFB107B, SPHKAP, OR4C10P, TRIM77, FGF6,
KRTAP6-1, HRNR, DCAF8L1, SPATA16, DSCAM, OR10G4, GOLGA6C, OR52L1, RP11-215H18.5, AC068042.1, FLG2, HYDIN2, OR8K1, CRISP1, OPN1MW, TEX28, RP11-344N17.3, OR11H2, OR9G1, NPVF, PRAMEF28P, KRTAP20-2, PPBPP1, OR10G9, UBTFL2,
IGKV1OR22-5, OR9A4, OR10A3, XAGE1A, RP11-513D4.3, OR10H1, CLCNKB, ARSH, OR10J1, DEFB105B, PRAMEF2, ZNF317P1, ATP13A5, WDR87, MROH5, OR4X1, FRMPD2B, OR5A1, POTEB3, OR8K3, OR4C7P, OR10G3, SSX11P, CATSPERD, CTD-2313N18.8,
ARL5AP3, OR11H12, MDGA2, CST9L, OR4F4, OR6X1, OR1L1, HCRTR2, RP11-652G5.1, ARSF, MRPS21P9, CTAGE6, TRIM42, ITGAD, OR14C36, CT476828.11, CT476828.22, SERPINA13P, KRTAP4-7, OR4B1, CPNE9, OR5H14, OR14I1, SPATA31F1, STRA8,
OR4M1, OR8I2, MARCO, MYO1A, COL6A5, OR2T12, OR51G2, VN1R6P, PRAMEF35P, DPPA5P1, HCN4, OTOGL, RHO, KIF2B, KPRP, PGLYRP3, SPATA31A1, OR2A15P, IGHV2OR16-5, PRAMEF20, OR2V2, TRIM49C, ALK, GJA10, GUCY2F
